Organism: Xenopus tropicalis
Source: Alliance of Genome Resources disease annotations
Evidence codes: IEA electronic annotation

Associated genes (1):
- alx1 (ALX homeobox 1): implicated via orthology, IEA based on ALX1 (Hsa), Alx1 (Mmu), alx1 (Dre)

Disease: frontonasal dysplasia 3
A frontonasal dysplasia that has material basis in homozygous mutation in the ALX1 gene on chromosome 12q21.
Identifier: DOID:0081047
Synonyms: ALX1-RELATED CONDITION; FND3; FRONTONASAL DYSPLASIA - SEVERE MICROPHTHALMIA - SEVERE FACIAL CLEFTING SYNDROME
Parent terms: is a autosomal recessive disease; is a frontonasal dysplasia; is a intellectual disability; is a microphthalmia; is a cleft palate; is a Hypertelorism
